Gene set: Extraskeletal myxoid chondrosarcoma ORPHA:209916
Species: Homo sapiens
Database: Enrichr library Orphanet Augmented 2021
Set type: genes associated with a disease
Resource: http://www.orphadata.org/

Genes (105):
- IPO5 (importin 5)
- UBAP2L (ubiquitin associated protein 2 like)
- EIF4G2 (eukaryotic translation initiation factor 4 gamma 2)
- YWHAQ (tyrosine 3-monooxygenase/tryptophan 5-monooxygenase activation protein theta)
- DROSHA (drosha ribonuclease III)
- TSR1 (TSR1 ribosome maturation factor)
- UBQLN1 (ubiquilin 1)
- IPO7 (importin 7)
- HNRNPA2B1 (heterogeneous nuclear ribonucleoprotein A2/B1)
- TCF12 (transcription factor 12)
- SUPT6H (SPT6 homolog, histone chaperone and transcription elongation factor)
- TSLIG3A (tRNA splicing ligase complex subunit 3A)
- HNRNPUL1 (heterogeneous nuclear ribonucleoprotein U like 1)
- SMARCD1 (SWI/SNF related BAF chromatin remodeling complex subunit D1)
- PTBP1 (polypyrimidine tract binding protein 1)
- UBP1 (upstream binding protein 1)
- TUBB (tubulin beta class I)
- SFPQ (splicing factor proline and glutamine rich)
- DDX42 (DEAD-box helicase 42)
- FUBP3 (far upstream element binding protein 3)
- HNRNPAB (heterogeneous nuclear ribonucleoprotein A/B)
- SRP68 (signal recognition particle 68)
- LMNB2 (lamin B2)
- SERBP1 (SERPINE1 mRNA binding protein 1)
- HNRNPH3 (heterogeneous nuclear ribonucleoprotein H3)
- XPO1 (exportin 1)
- STIP1 (stress induced phosphoprotein 1)
- STRAP (serine/threonine kinase receptor associated protein)
- TSLIG3B (tRNA splicing ligase complex subunit 3B)
- NUP188 (nucleoporin 188)
- LARP1 (La ribonucleoprotein 1, translational regulator)
- KPNB1 (karyopherin subunit beta 1)
- EWSR1 (EWS RNA binding protein 1)
- MORF4L2 (mortality factor 4 like 2)
- ZNF146 (zinc finger protein 146)
- BAZ1B (bromodomain adjacent to zinc finger domain 1B)
- FAF2 (Fas associated factor family member 2)
- IPO9 (importin 9)
- TFG (trafficking from ER to golgi regulator)
- HNRNPH1 (heterogeneous nuclear ribonucleoprotein H1)
- HNRNPR (heterogeneous nuclear ribonucleoprotein R)
- TARDBP (TAR DNA binding protein)
- RBM12 (RNA binding motif protein 12)
- HNRNPM (heterogeneous nuclear ribonucleoprotein M)
- CNOT1 (CCR4-NOT transcription complex subunit 1)
- GTF3C4 (general transcription factor IIIC subunit 4)
- ILF2 (interleukin enhancer binding factor 2)
- SUPT16H (SPT16 homolog, facilitates chromatin remodeling subunit)
- USP14 (ubiquitin specific peptidase 14)
- EXOSC10 (exosome component 10)
- HNRNPL (heterogeneous nuclear ribonucleoprotein L)
- NONO (non-POU domain containing octamer binding)
- RBMX (RNA binding motif protein X-linked)
- HNRNPK (heterogeneous nuclear ribonucleoprotein K)
- HNRNPC (heterogeneous nuclear ribonucleoprotein C)
- CCT8 (chaperonin containing TCP1 subunit 8)
- ATXN2L (ataxin 2 like)
- HNRNPDL (heterogeneous nuclear ribonucleoprotein D like)
- ARCN1 (archain 1 coat protein complex I subunit delta)
- PDIA3 (protein disulfide isomerase family A member 3)
- PNN (pinin, desmosome associated protein)
- CPSF7 (cleavage and polyadenylation specific factor 7)
- CS (citrate synthase)
- SSRP1 (structure specific recognition protein 1)
- PPRC1 (PPARG related coactivator 1)
- CAPRIN1 (cell cycle associated protein 1)
- SMPD4 (sphingomyelin phosphodiesterase 4)
- DHX15 (DEAH-box helicase 15)
- SRP72 (signal recognition particle 72)
- CANX (calnexin)
- HNRNPD (heterogeneous nuclear ribonucleoprotein D)
- SEPTIN2 (septin 2)
- NR4A3 (nuclear receptor subfamily 4 group A member 3)
- GARS1 (glycyl-tRNA synthetase 1)
- SNRNP200 (small nuclear ribonucleoprotein U5 subunit 200)
- ILF3 (interleukin enhancer binding factor 3)
- SRRT (serrate, RNA effector molecule)
- PIP5K1A (phosphatidylinositol-4-phosphate 5-kinase type 1 alpha)
- SEC63 (SEC63 protein translocation regulator)
- CCDC47 (coiled-coil domain containing 47)
- HNRNPA1 (heterogeneous nuclear ribonucleoprotein A1)
- KHDRBS1 (KH RNA binding domain containing, signal transduction associated 1)
- API5 (apoptosis inhibitor 5)
- NUP160 (nucleoporin 160)
- GANAB (glucosidase II alpha subunit)
- GORASP2 (golgi reassembly stacking protein 2)
- DHX9 (DExH-box helicase 9)
- CHD4 (chromodomain helicase DNA binding protein 4)
- ETF1 (eukaryotic translation termination factor 1)
- MED14 (mediator complex subunit 14)
- HNRNPA3 (heterogeneous nuclear ribonucleoprotein A3)
- HSP90B1 (heat shock protein 90 beta family member 1)
- TCERG1 (transcription elongation regulator 1)
- POLR2A (RNA polymerase II subunit A)
- POM121 (POM121 transmembrane nucleoporin)
- CKAP5 (cytoskeleton associated protein 5)
- PITPNB (phosphatidylinositol transfer protein beta)
- PRPF8 (pre-mRNA processing factor 8)
- WBP11 (WW domain binding protein 11)
- EIF3A (eukaryotic translation initiation factor 3 subunit A)
- HSP90AB1 (heat shock protein 90 alpha family class B member 1)
- NSUN2 (NOP2/Sun RNA methyltransferase 2)
- TAF15 (TATA-box binding protein associated factor 15)
- DDX1 (DEAD-box helicase 1)
- NUCLEOLIN (nucleolin multifunctional protein)
